Organism: Candidozyma auris
Source: Gene Ontology annotations
Aspect: molecular function
Evidence codes: IEA electronic annotation

Genes annotated directly: enables, IEA (4):
B9J08_004346, B9J08_000372, B9J08_005136, B9J08_001647

GO term: anaphase-promoting complex binding
Binding to an anaphase-promoting complex. A ubiquitin ligase complex that degrades mitotic cyclins and anaphase inhibitory protein, thereby triggering sister chromatid separation and exit from mitosis.
Identifier: GO:0010997
Synonyms: APC binding
Parent terms: is a protein-containing complex binding
